Disease: aortic dissection
Species: Danio rerio
Database: Alliance of Genome Resources disease annotations
Description: An aortic disease that is characterized by tearing of the intimal layer of the aorta resulting in separation of the layers of the aortic wall.
Identifier: DOID:0080685
Synonyms: acute aortic dissection; acute aortic dissections; aortic dissections
Parent terms: is a aortic disease
Evidence codes: IEA electronic annotation

Associated genes (8):
- acta1a (actin alpha 1, skeletal muscle a): marker via orthology, IEA based on ACTA1 (Hsa)
- acta1b (actin alpha 1, skeletal muscle b): marker via orthology, IEA based on ACTA1 (Hsa)
- efemp2a (EGF-like fibulin extracellular matrix protein 2a): marker via orthology, IEA based on EFEMP2 (Hsa)
- efemp2b (EGF-like fibulin extracellular matrix protein 2b): marker via orthology, IEA based on EFEMP2 (Hsa)
- fbn1 (fibrillin 1): implicated via orthology, IEA based on Fbn1 (Mmu)
- kif6 (kinesin family member 6): implicated via orthology, IEA based on KIF6 (Hsa)
- nono (non-POU domain containing, octamer-binding): marker via orthology, IEA based on NONO (Hsa)
- spp1 (secreted phosphoprotein 1): marker via orthology, IEA based on SPP1 (Hsa)
